Transcription factor: HIVEP1 (HIVEP zinc finger 1)
Species: Homo sapiens
Database: ChEA3 tissue library, liver
Content: genes co-expressed with the factor in samples of this tissue

Co-expressed genes (300):
ADAMTSL3, RPL21P23, AGO3, BTBD18, SPATA31G1, RPAP2, KIAA1328, NOPCHAP1, REV3L, FRK, ATXN7, RP11-188C12.2, ATP9B, KMT2A, JMJD1C, MIPOL1, SMG1, KPNA5, BLOC1S6, RALGAPA1, FAM241A, HLA-DQA1, MED13, HSPE1P19, LRRTM2,
RP11-44D5.1, INTU, RP11-392A14.9, AC003080.4, FAM228B, TMEM45A, PEAK1, ARID1B, RP11-631M6.3, RAPGEF5, RLIMP1, RPS16P5, SLC24A1, REL, SFT2D2, TMEM182, KB-1205A7.1, QRSL1P3, CFLAR, LDHAL6CP, KMT2C, ARHGEF12, CTD-2560C21.1, HIVEP2, ARIH1,
GOT2P1, RPL3P6, RP11-332O19.2, RPS6KA5, POU5F2, ASTN2, SHPRH, NDUFA8P1, NBPF9, RP11-6J24.3, TBC1D8B, VPS13B, ATXN3, RP11-1060J15.3, SMG1P1, MACF1, MDM4, OMG, RC3H1, KCNS2, CAP2P1, CFAP69, RP11-216N14.7, CLN5, NPM1P11,
HNRNPA1P68, NFX1, TOGARAM1, MORC4, SHISA9, NF1, BRWD1, AOX2P, AL023806.1, ZNF471, SULT1B1, ZNF493, NDFIP1P1, RP3-399J4.4, ZNF621, FSIP2, RP1-76C18.1, CNKSR3, LCLAT1, TIGD1, STK3, RGPD1, ACOT11, SMG1P3, RP11-162G10.1,
CCDC125, ZNF562, RP11-220I1.4, AKAP6, WDPCP, NPAP1, DGKE, SETD2, RAG1, GCNT1P3, HELB, CCDC122, RP11-677N16.1, CTD-2554C21.2, OTUD4, MYCBP2, STARD9, RP11-64D22.1, CHD2, NFKB1, RP11-472F19.1, AP000769.1, NIBAN3, AFF4, RGPD2,
SIK3, STK33, UNC80, PLEKHG1, SPEN, NPM1P24, MLANA, EBAG9P1, CLASP2, ERCC6L2, AMD1P4, PCDHA4, KANSL1, SPATA6L, RP11-9J18.1, GSTO2, AC008072.1, GOLGB1, TSHR, ZSCAN30, NONOP2, ODF2L, HECW2, ZNF445, STAB2,
CHP2, SYF2P2, SPINK9, CCDC144BP, TCF4, NEDD4, RNF169, TBC1D32, MTCYBP23, RAD17P2, DENND4A, HTN1, ZC3H11D, MAK, CACNB2, CYB5R5, RP11-927P21.12, NPAP1P6, RP1-37M3.8, RPL7P7, CHORDC1, RP11-484L7.2, ZSWIM6, GPATCH2L, LRCH3,
RP11-157K17.5, INO80D, ZP2, ASH1L, ATP5PDP4, ZNF782, SKINT1L, GADL1, USF3, HNRNPA1P54, FGF13, RP4-633H17.2, MPV17L, INTS6, RP11-484D2.3, NKTR, NIPBL, AC124914.3, AHR, ZNF407, CHD1, PPP1R12B, ADAM32, BAZ1A, RP11-455G16.1,
PHC3, MIDEAS, AKAP9, PRSS48, BIRC6, LATS1, RP11-254B13.4, KYNU, MSI2, HMGB1P14, AADACL2, LPP, HERC1, AC004022.8, ZNF644, RP11-176H8.1, SOX5, MKLN1, ZNF519, ORC4, KAT6A, RPL23AP23, NHLRC2, MAP3K2, DNAJA4,
RP11-74M13.4, RP11-271K11.5, HSPH1, XRN1, SLC1A2, RP3-453I5.2, GPR75, RBM28, RP11-15J10.8, SUMO2P14, CYB5R4, EBLN2, CPEB3, RP1-261D10.1, RP11-106E7.1, RP11-330C7.3, KCTD9P4, ZNF264, SMG1P4, RPS12P27, RP11-39E3.4, GS1-115G20.2, NBPF2P, RP11-1070B7.3, SYDE2,
CCDC171, RPL36AP33, ZNF280D, ERVFRD-1, UBR4, RP11-8L18.2, RPS27P1, ZNF736, LRRC74B, CYSLTR1, RP11-39E3.5, PSMD10P1, BRD10, UBA52P8, RP11-108A14.2, CRPPA, SLC10A5, CYLD, MRPL57P8, USP8, CTC-325H20.7, RICTOR, HTR1DP1, OLA1P3, FYTTD1P1,
RP11-274J7.3, DMXL2, PRDM2, ZNF460, RP11-453N18.1, RP11-123N4.4, RP11-925D8.3, RPL7L1P10, TRAJ12, VPS13C, DST, GRAMD4P3, SLC2A3P4, EVI5, CCDC30, HMGB1P23, ZEB2, BMP2KL, ITGA9, TRAJ6, MON2, MRPL51P2, RP5-879K22.1, ZNF37A, BRAF
